NCI-H838
Homo sapiens, Harmonizome dataset COSMIC Cell Line Gene Mutation Profiles

Set type: cell line
Association: gene-cell line associations by mutation of gene in cell line
Measurement: gene mutation by data aggregation

Genes (626):
AADACL4, ABCC10, ABCC11, ABCD4, ABCF2, ABHD4, ABTB1, ACD, ACE2, ACOT2, ADAM19, ADAMTS18, ADAMTSL3, ADAMTSL4, ADGRB1, ADGRB2, ADGRF2P, ADH4, AFF3, AGAP2, AGBL1, AGO2, AGTR1, AGXT2, AK5,
AK7, ALCAM, ALLC, AMER3, AMMECR1L, AMPH, ANGPT1, ANK3, ANKRD36, ANKS1A, ANKS3, ANO10, ANO6, AOAH, AOX1, AP3M1, APLF, APOB, ARHGAP39, ARHGAP45, ARHGEF16, ARHGEF4, ARID1A, ARR3, ASAP3,
ASH1L, ASXL2, ASXL3, ATAD3C, ATG4D, ATP11A, ATP1A4, ATP5MC2, ATP5PB, ATP6V1B1, ATP8A1, ATXN3, B4GALNT3, BACH2, BAZ2B, BCL11A, BCLAF1, BCS1L, BDP1, BHLHE41, BHMT2, BICD1, BIRC6, BLVRA, BMP6,
BTBD8, BTNL3, C1QB, C5, C8A, CACNA1B, CACNA2D1, CACNB1, CAMK4, CAMTA1, CAPZA2, CASP2, CATSPER1, CCDC141, CCDC180, CCNB3, CCNL2, CD1B, CD22, CD80, CDH20, CDH23, CDH3, CDH4, CDH9,
CDHR1, CEACAM8, CEL, CELA2A, CELSR1, CEP350, CEP55, CERS4, CFAP70, CHD6, CHL1, CHRM2, CLASP1, CLEC4F, CLMP, CLOCK, CLSTN2, CMYA5, CNST, CNTFR, CNTN1, CNTNAP4, CNTNAP5, COBL, COBLL1,
COL11A1, COL13A1, COL20A1, COL22A1, COL5A2, COL6A3, COL6A6, CPNE4, CPS1, CPXCR1, CR1, CRACD, CRB1, CSMD2, CSMD3, CSRNP3, CYLC2, CYP19A1, CYP24A1, CYP2C19, CYP7B1, DACH1, DAGLA, DCAF12L1, DCDC1,
DCTN1, DDI1, DDX28, DDX52, DGKB, DHX58, DLEC1, DLG3, DLGAP3, DLX6, DMXL2, DNAH11, DNAH2, DNAH6, DNAH9, DPP6, DPP7, DPYS, DPYSL5, DSCAM, DSEL, DUOX2, DUSP8, DYNC1I1, DYTN,
DZANK1, EGR2, EIF4G1, ELK3, ELOA3DP, ENTPD6, EPB41L4A, EPG5, EPHA2, EPHA6, EPHB1, EPS8L2, EPYC, ESRRG, EXOC2, FAAH2, FAM135B, FAM78B, FAR2, FAT2, FAT4, FBN3, FBP2, FBXL7, FBXO24,
FBXO7, FDFT1, FES, FGD4, FLT4, FMN2, FRG2C, FRMD7, FRMPD4, GAB1, GABRB2, GABRD, GABRR3, GALNT4, GAS2L2, GAS7, GCN1, GDF5, GGA3, GHITM, GHSR, GIMAP6, GLI2, GLI3, GNL2,
GP1BA, GP6, GPATCH8, GPR137C, GPR153, GRB7, GRIK3, GRK1, GSDME, GSTA3, GTF2E1, GUCY1A2, H1-2, HABP2, HDAC9, HEBP1, HIBADH, HIVEP3, HLA-A, HMGCL, HOXA11, HOXA7, HOXD4, HRG, HRNR,
HSPA8, HSPG2, HTR3A, HTR7, HYDIN, ID1, IGFBP3, IGSF1, IGSF3, IL25, INSL6, IQGAP3, IREB2, ISG15, ISL1, ISX, ITGA7, ITGAD, ITGAV, IZUMO2, JAKMIP1, KAT6B, KBTBD8, KCNT1, KDR,
KEAP1, KIAA1210, KIAA1549, KIAA1671, KIAA1755, KIF13B, KIF16B, KIF17, KIRREL1, KIRREL3, KLHL24, KLK14, KLRG2, KRABD3, KRT26, KRT38, KRT4, KRT8P11, KRTAP10-2, KRTAP10-5, KRTAP5-4, KRTAP5-5, KRTAP9-2, LCE2C, LCT,
LILRA1, LILRA4, LIMS2, LPA, LRFN5, LRIT1, LRIT2, LRP12, LRP1B, LRP2, LRP5, LRRC7, LRTM1, LUM, LY96, LYZL2, MAB21L3, MACF1, MAPDA, MDGA2, MED12, MED12L, MEF2A, MEGF8, MEOX1,
MET, METAP1, MFAP4, MICALL2, MINDY4, MMP2, MN1, MOB3B, MOB4, MPO, MRGPRX1, MROH2A, MS4A14, MUC16, MUC21, MUC4, MYF6, MYH15, MYH7, MYNN, MYO15A, MYO1D, MYO3B, MYOF, MYOM1,
MYOM3, MYORG, NAV3, NBN, NCKAP5, NCOA1, NDUFS1, NEB, NELL1, NEU3, NLRP12, NLRP2, NOC4L, NOD1, NR1I2, NR4A3, NUDCD1, NUDT6, OC90, OLFM2, OPN5, OR10AG1, OR10V1, OR10Z1, OR13F1,
OR13H1, OR1L3, OR2A2, OR2C3, OR2T4, OR4A16, OR4C15, OR4Q3, OR52E4, OR52N4, OR5D14, OR5T2, OTX2, P2RX6, PAK3, PAK4, PAPPA2, PARG, PCDH11X, PCDHA11, PCDHA6, PCDHB13, PCDHB14, PCDHG@, PCDHGA2,
PCDHGA6, PCDHGA9, PCGF5, PCNT, PDE4A, PDE7B, PDE8B, PDE9A, PDIA5, PDK2, PEX26, PGK2, PHF21A, PIGG, PIGO, PIK3C2G, PIK3CG, PINX1, PIWIL2, PJVK, PKP4, PLAAT5, PLCL1, PLEKHG6, PLEKHM1,
PLPP5, PLSCR1, PLXNA4, PLXNB2, POLR3H, POP1, PPFIA2, PPP1R3A, PREPL, PREX2, PRKDC, PRMT1, PROX1, PRR11, PRR13, PRRC2A, PSEN1, PSG1, PSG2, PSMD8, PTGIS, PTPN21, PTPRD, PTPRU, PUM1,
PWP2, RAB11FIP2, RAD54L2, RAI14, RALYL, RAP1GAP2, RAP2A, RAPGEF1, RASL12, RBFOX1, RBM20, RBM27, RBM5, RBM6, RBM7, RDH16, RFPL4A, RFPL4B, RFXAP, RGS20, RNF133, RRP12, RSPH3, RSPO1, RUBCNL,
RUNX1T1, RYR3, SALL3, SALL4, SAMD15, SATB1, SBNO2, SCAF1, SCAMP3, SCARF2, SCN10A, SCN5A, SCN7A, SCYL1, SDK1, SEC16B, SEC63, SELP, SEMA3E, SFMBT2, SFXN5, SGCZ, SGSM2, SH3BGRL, SIK1,
SIMC1, SLC17A1, SLC18A1, SLC1A3, SLC22A2, SLC24A2, SLC26A3, SLC2A2, SLC44A5, SLC52A2, SLC6A14, SLC6A5, SLC6A6, SLC8A1, SLC8B1, SLC9A2, SLCO1A2, SLIT2, SLITRK2, SMARCA4, SOCS6, SORBS1, SPAG16, SPAG6, SPATA8,
SPHKAP, SPOPL, SRL, SS18, SSBP2, STK10, STK32B, STRIP1, SULT1C3, SUPT16H, TACR2, TAF2, TAF6, TCERG1L, TCHH, TCHHL1, TEX14, TFE3, TFEB, THADA, THNSL1, THSD7B, TLN1, TMEM100, TMEM131,
TMEM132E, TMEM135, TMEM201, TMTC1, TNN, TNR, TNRC6B, TNS1, TNS3, TOP1, TOX, TP53, TPCN1, TPI1, TRAK1, TRIM43, TRIML2, TRO, TRPC1, TRPS1, TRPV6, TSHZ3, TSPAN11, TTI1, TTLL1,
TTLL9, TTN, TUBA3C, TUFT1, TULP1, TXLNB, UBE2U, UBR5, UNKL, USP17L2, USP29, USP34, VAV3, VCAN, VCX, VEPH1, VGLL3, VPS16, VWF, WDR7, WDR81, WDR87, WDTC1, XKR5, YBX2,
YTHDC1, ZBTB10, ZC3H12C, ZDBF2, ZFP3, ZFYVE21, ZNF169, ZNF253, ZNF286A, ZNF324B, ZNF485, ZNF492, ZNF512, ZNF516, ZNF671, ZNF677, ZNF716, ZNF732, ZNF777, ZNF844, ZNF860, ZNF93, ZRANB2, ZSCAN4, ZSCAN5B,
ZW10
